Organism: Macaca mulatta
Source: Gene Ontology annotations
Aspect: molecular function
Evidence codes: IBA biological aspect of ancestor; IEA electronic annotation; ISS sequence or structural similarity

Genes annotated directly (3):
- PDIA4: enables, IBA; IEA; ISS
- PDIA5: enables, IEA; IBA
- EEF1E1 (eukaryotic translation elongation factor 1 epsilon 1): enables, IEA; IBA

Genes annotated directly: enables, IEA (12):
CRELD1, CRELD2, ENOX1, GPX7, GPX8, ITGB3, PDIA2, PDIA6, PDILT, TMX1, TMX3, TXNDC5

Genes annotated directly: enables, IBA; IEA (4):
- PDIA3
- ERP44 (endoplasmic reticulum protein 44)
- QSOX1 (quiescin sulfhydryl oxidase 1)
- P4HB (prolyl 4-hydroxylase subunit beta)

Shown not to apply (2):
- PDIA2 : enables, IBA
- ERP27 (endoplasmic reticulum protein 27): enables, IBA

GO term: protein disulfide isomerase activity
Catalysis of the rearrangement of both intrachain and interchain disulfide bonds in proteins.
Identifier: GO:0003756
Synonyms: disulphide bond formation; protein disulfide-isomerase; protein disulphide isomerase activity; protein thiol-disulfide exchange; protein thiol-disulphide exchange
Parent terms: is a intramolecular oxidoreductase activity, transposing S-S bonds; is a catalytic activity, acting on a protein
